TMEM248 (Homo sapiens): relations recorded in curated interaction databases

TMEM248 interacts with ABCA2 (IntAct/BioGRID) [PMID 26496610]; ANKRD46 (IntAct/BioGRID) [PMID 32296183]; ARL6IP1 (IntAct/BioGRID) [PMID 32296183]; ASTE1 (IntAct/BioGRID) [PMID 26496610]; AUP1 (IntAct/BioGRID) [PMID 26496610]; BARD1 (BioGRID) [PMID 22990118]; BCL7B (IntAct/BioGRID) [PMID 26496610]; BRICD5 (IntAct/BioGRID) [PMID 32296183]; C2CD2L (IntAct) [PMID 32296183]; C4orf3 (IntAct/BioGRID) [PMID 32296183]; CANX (BioGRID) [PMID 35271311]; CCDC93 (IntAct/BioGRID) [PMID 26496610]; CEP162 (IntAct/BioGRID) [PMID 26496610]; CLDN19 (IntAct/BioGRID) [PMID 32296183]; FAM3C (IntAct/BioGRID) [PMID 32296183]; GPR25 (IntAct/BioGRID) [PMID 32296183]; GPR37L1 (IntAct/BioGRID) [PMID 32296183]; GRM2 (IntAct/BioGRID) [PMID 32296183]; KIF21B (IntAct/BioGRID) [PMID 26496610]; LACRT (BioGRID) [PMID 33961781]; LEPROTL1 (IntAct/BioGRID) [PMID 32296183]; LHFPL5 (IntAct/BioGRID) [PMID 32296183]; MAL (IntAct/BioGRID) [PMID 32296183]; MALL (IntAct/BioGRID) [PMID 32296183]; PKD2 (IntAct/BioGRID) [PMID 26496610].
TMEM248 interacts with PZP (IntAct/BioGRID) [PMID 26496610]; ROBO2 (IntAct/BioGRID) [PMID 26496610]; RRM2 (IntAct/BioGRID) [PMID 26496610]; RUSF1 (IntAct/BioGRID) [PMID 32296183]; RXFP3 (IntAct/BioGRID) [PMID 28298427]; SCGB2A1 (BioGRID) [PMID 33961781]; SLC35B2 (IntAct/BioGRID) [PMID 32296183]; SLC41A1 (IntAct/BioGRID) [PMID 32296183]; SSH3 (IntAct/BioGRID) [PMID 26496610]; SYNE4 (IntAct/BioGRID) [PMID 25416956]; SYS1 (IntAct/BioGRID) [PMID 32296183]; TAF1 (IntAct/BioGRID) [PMID 26496610]; TGOLN2 (BioGRID) [PMID 35696571]; TMEM147 (IntAct/BioGRID) [PMID 32296183]; TMEM239 (IntAct/BioGRID) [PMID 32296183]; TMEM86B (IntAct/BioGRID) [PMID 32296183]; TRARG1 (BioGRID) [PMID 32296183]; TSPAN5 (IntAct/BioGRID) [PMID 26186194, 28514442, 33961781]; UBFD1 (IntAct/BioGRID) [PMID 26496610]; UQCRQ (IntAct/BioGRID) [PMID 26496610]; VPS4A (IntAct/BioGRID) [PMID 26496610]; VSTM1 (IntAct/BioGRID) [PMID 32296183]; YIF1A (IntAct/BioGRID) [PMID 32296183]; YIPF1 (IntAct/BioGRID) [PMID 32296183].